Macular dystrophy concentric annular
Homo sapiens, Enrichr library Rare Diseases AutoRIF Gene Lists

Set type: genes associated with a disease
Resource: https://amp.pharm.mssm.edu/geneshot/

Genes (18):
GABRR1, EGFR, PRPH2, GLS, ROM1, GCA, CRX, IMPG1, BCR, PLA2G7, MMACHC, ELOVL4, BBS12, CBLC, ABCA4, CDH3, ERG, COL4A5
